Organism: Canis lupus familiaris
Source: Gene Ontology annotations
Aspect: biological process
Evidence codes: IEA electronic annotation

Genes annotated directly (1):
- QTRT1 (queuine tRNA-ribosyltransferase catalytic subunit 1): involved in, IEA

GO term: vesicle scission
The membrane scission process that is the final step in the formation of a vesicle, leading to separation from its parent membrane. Vesicle scission involves the constriction of a neck-forming protein complex, consisting e.g. of dynamin, around the budded membrane, leading to vesicle closure during its separation from the parent membrane.
Identifier: GO:0099050
Parent terms: is a membrane fission
